FOXD4 (forkhead box D4)
Homo sapiens, ChEA3, GTEx co-expression library

Content: the 300 genes whose expression follows the factor's most closely across GTEx samples

Co-expressed genes (300):
LINC02054, SRRM3, KCNK9, GABRD, NRXN2, SLC8A2, TMEM145, TMEM178A, KCNC1, MYT1, LINC02693, EN2, ZNF30, TMEM266, FGF17, PAX6, SPTBN4, SRRM4, UNCX, FOXD4L1, CAMKK2, BARHL2, RIT2, RNF112, NEUROD2,
PPFIA4, ZIC2, CA10, GRM1, TRIM67, ZIC4, ZBTB18, PRR35, ENO2, KCND2, POLR3F, KLC2, GPR137C, VSX1, UBAP1L, GRIK2, MMP24, RPAP2, AKAIN1, ADAM20P1, SLC35F4, CNPY1, CACNA1A, GRM4, AMER3,
PAK5, ALS2, CHN2, RBFOX3, ELAVL3, PCDHGC4, FSTL5, MICAL2, ZIC5, XKR7, NEUROD1, GALNT9, SH3GL2, BARHL1, NRXN3, DGCR5, CBLN1, SHF, ZNF547, IGLON5, CDH22, BRICD5, CCDC175, ETV1, CRTAM,
LINC00304, PLK5, ADAM22, CLVS2, TIAM1, PRRT2, KCTD2, CBLN3, CAMK4, NPTX1, ZIC3, CCNP, SLC6A7, KCTD6, TUBB4A, MTCL2, TFAP2E, GRIN2C, TLX3, MEGF11, MTCL1, ZIC1, DISP2, MAST1, SYT4,
GABRA6, TMEM132E, PCDHA8, CACNG2, KCNA1, RIMS1, ATP6V1G2, STXBP1, DIRAS2, NREP, ACAP3, RHBDL1, RGS11, CALN1, VAX2, GRIA4, KIAA0513, ABCG4, SAMD14, PKD1, WSCD2, ADAM11, LZTS3, TRIM46, ZNF702P,
SLC12A5, TRIM9, TMC2, SCN2A, IGSF21, STX1B, PCLO, KRTAP5-AS1, TMEM151B, STXBP5L, STRC, FAM241B, SNAP25, SYT2, ZFYVE28, GACAT2, KCNT1, HTR5A, SHISA8, CADM3, CCDC177, OIP5-AS1, RAB26, GPR162, SYNGR1,
KCNAB3, SMG1P7, TRIM3, CDH18, MIR124-1HG, PPP2R5B, CAMK2B, LRRC74BNL, IQSEC3, HPCAL1, AJM1, CADPS2, GPR158, NPIPA2, CKMT1B, SRGAP3, PHEX-AS1, PURG, FAM131C, ZNF286B, PSPN, B4GALNT1, DAB2IP, CDH10, PPIP5K1,
PTPRR, ERAS, KCTD8, OR1F1, CRTC1, GPR83, ZP2, MDGA1, NDRG3, FBXO44, MCF2L, RTN4R, BEND6, CPLX2, MADD, ADD2, BSN, FGF3, PPM1H, PVALEF, KLC1, CARMIL3, CERS5, ZNF285, OPCML,
KPTN, RIPPLY2, OTX2, AP3B2, KCNJ3, MAB21L1, NMNAT2, RELN, PCDHA5, LINC02010, CNKSR2, VPS53, L1CAM, PSD3, UNC80, ATP2B2, ACTL6B, SPOCK1, MAPK8IP3, BRSK2, CELSR3, MAGEE2, CACNA1B, YPEL4, SNAP91,
CROCCP3, PKIB, SPOCK2, TAS2R4, CDH15, CPNE9, ZNF521, TRIM11, RASGRF1, FAM131B, POLB, PDZD7, TLE2, TNFRSF25, LINC01772, TMEM240, ANKS6, ZNF781, LCN8, PRKCZ-AS1, ZNF382, STMN2, GABRB2, SBK1, SCRT2,
ZNF549, BEGAIN, C14orf132, TRPM3, NPFFR1, TMEM81, RAB37, ZNF461, SLC25A41, RASGEF1C, GOLGA7B, NDRG4, ANKRD13B, GALNT13, HTR5A-AS1, ATP2B3, FGF9, SYT12, PTH2, APBB1, SEZ6, PCDHA11, SMIM13, CACNB4, GPR148,
GRAMD1B, TMEM229B, GLCE, PAXIP1, CLSTN3, DNM3, SALL2, CNTN6, PWAR6, MAP3K12, SKOR1, IGDCC3, SLC35F3, PHYHIP, RUNX1T1, SLC35B4, SPTAN1, ANK3, SCN8A, CRYGS, C20orf204, RAB15, ADGRL1, FAT2, DNM1
